Organism: Homo sapiens
Source: CellMarker 2.0
Tissue: Retinal pigment epithelium
Condition: normal

Marker genes (4):
- AIF1 (allograft inflammatory factor 1): experiment (PMID 33187533)
- CD14 (CD14 molecule): experiment (PMID 33187533)
- CD163 (CD163 molecule): experiment (PMID 33187533)
- CD68 (CD68 molecule): experiment (PMID 10440240, 33187533)

Cell type: Macrophage, Retinal pigment epithelium
Cell Ontology: CL:0000235
Papers: The potential angiogenic role of macrophages in the formation of choroidal neovascular membranes. Investigative ophthalmology & visual science 1999 (PMID 10440240) | Ocular macrophage origin and heterogeneity during steady state and experimental choroidal neovascularization. Journal of neuroinflammation 2020 (PMID 33187533)
